Organism: Aspergillus nidulans FGSC A4
Source: Gene Ontology annotations
Aspect: biological process
Evidence codes: IEA electronic annotation

Genes annotated directly (1):
- ANIA_04207 (AP-1 complex subunit gamma): involved in, IEA

Further genes annotated to more specific terms (35):
- ANIA_06533 (protein hypA)
- ANIA_02736 (putative GARP complex subunit Vps53)
- ANIA_06546 (Vps55 family protein)
- ANIA_06289
- ANIA_06544 (UPF0220 family protein)
- ANIA_06531 (protein vps45)
- ANIA_07993 (vacuolar protein sorting-associated protein 54)
- ANIA_01341 (retromer subunit VPS29)
- ANIA_04014 (protein vps52)
- ANIA_04463 (clathrin heavy chain)
- ANIA_04951 (retromer subunit VPS35)
- ANIA_00063 (putative integral membrane protein (Ptm1))
- ANIA_08710 (putative chitin biosynthesis protein (Chs5))
- snx41
- ANIA_11500 (TRAPP subunit TRS20)
- ANIA_04537 (GTPase-activating protein GYP6)
- ANIA_03642 (retromer subunit PEP8)
- ANIA_01283 (RIC1 family protein)
- ANIA_01038
- ANIA_07602 (Rab family GTPase rabC)
- ANIA_02224 (retromer subunit VPS17)
- ANIA_06598 (AP-1 complex accessory protein LAA1)
- ANIA_03594 (sorting nexin 1)
- ANIA_09356 (NAD(P)/FAD-dependent oxidoreductase)
- ANIA_03821 (uncharacterized protein)
- ANIA_05710 (VHS domain protein)
- ANIA_10594 (sorting nexin-3)
- ANIA_03015 (COG1/VPS51 family protein)
- mvp1 (sorting nexin Mvp1)
- ANIA_01973 (v-SNARE protein VTI1)
- ANIA_03136 (ubiquitin-conjugating enzyme E2)
- dop1
- ANIA_10839 (NAD(P)/FAD-dependent oxidoreductase)
- vps10
- ANIA_03643 (putative endosomal peripheral membrane protein (Mon2))

GO term: cytosolic transport
The directed movement of substances or organelles within the cytosol.
Identifier: GO:0016482
Parent terms: is a intracellular transport
Child terms with annotated genes: Golgi to endosome transport (8); retrograde transport, endosome to Golgi (29)
